GO Biological Process Annotations 2015
Organism: Homo sapiens
Source: Harmonizome

nuclear polyadenylation-dependent rrna catabolic process: EXOSC10, EXOSC2, EXOSC3, EXOSC9
  The chemical reactions and pathways occurring in the nucleus and resulting in the breakdown of a ribosomal RNA (rRNA) molecule, including RNA fragments released as part of processing the primary transcript into multiple mature rRNA species, initiated by the enzymatic addition of a sequence of adenylyl residues (polyadenylation) at the 3' end the target rRNA. (Gene Ontology, GO_0071035)
positive regulation of proteoglycan biosynthetic process: CTNNB1, PXYLP1, TCF7L2
  Any process that activates or increases the frequency, rate or extent of the chemical reactions and pathways resulting in the formation of proteoglycans, any glycoprotein in which the carbohydrate units are glycosaminoglycans. (Gene Ontology, GO_1902730)
cis assembly of pre-catalytic spliceosome: DDX23, SNRNP200
  Assembly of a spliceosomal complex containing the intact pre-mRNA and all of the spliceosomal snRNPs. This occurs when the tri-snRNP associates with the pre-mRNA and associated snRNPs in an ATP-dependent manner. (Gene Ontology, GO_0000354)
histone h3-k27 methylation: CHD5, EHMT1, EHMT2, EZH1, EZH2, NSD3
  The modification of histone H3 by addition of a methyl group to lysine at position 27 of the histone. (Gene Ontology, GO_0070734)
isopentenyl diphosphate metabolic process: IDI2, MVD, MVK, PMVK
  The chemical reactions and pathways involving isopentenyl diphosphate, an isomer of dimethylallyl diphosphate and the key precursor of all isoprenoids. (Gene Ontology, GO_0046490)
negative regulation of mrna cleavage: TMBIM6
  Any process that stops, prevents, or reduces the frequency, rate or extent of mRNA cleavage. (Gene Ontology, GO_0031438)
negative regulation of protein tetramerization: PEX14, PEX5
  Any process that stops, prevents or reduces the frequency, rate or extent of protein tetramerization. (Gene Ontology, GO_1901091)
medium-chain fatty-acyl-coa metabolic process: ACOT7, ACSM2A, HSD17B4
  The chemical reactions and pathways involving medium-chain fatty-acyl-CoAs, any derivative of coenzyme A in which the sulfhydryl group is in a thioester linkage with a long-chain fatty-acyl group. A medium-chain fatty acid is a fatty acid with a chain length of between C6 and C12. (Gene Ontology, GO_0036112)
flavin adenine dinucleotide metabolic process: FLAD1
  The chemical reactions and pathways involving flavin adenine dinucleotide, which acts as a coenzyme or prosthetic group of various flavoprotein oxidoreductase enzymes. (Gene Ontology, GO_0072387)
poly-n-acetyllactosamine biosynthetic process: B3GNT1, B3GNT2, B3GNT3, B3GNT4, B3GNT8
  The chemical reactions and pathways resulting in the formation of poly-N-acetyllactosamine, a carbohydrate composed of N-acetyllactosamine repeats (Gal-beta-1,4-GlcNAc-beta-1,3)n. (Gene Ontology, GO_0030311)
uroporphyrinogen iii biosynthetic process: UROS
  The chemical reactions and pathways resulting in the formation of uroporphyrinogen III. (Gene Ontology, GO_0006780)
histone h3-k27 trimethylation: CHD5
  The modification of histone H3 by addition of three methyl groups to lysine at position 27 of the histone. (Gene Ontology, GO_0098532)
negative regulation of muscle adaptation: ATP2B4, KLF4, OGA, NOS3
  Any process that stops, prevents, or reduces the frequency, rate, or extent of muscle adaptation. (Gene Ontology, GO_0014745)
short-chain fatty acid biosynthetic process: ACSS1, ACSS2, OXSM, THNSL2
  The chemical reactions and pathways resulting in the formation of fatty acids with a chain length of less than C6. (Gene Ontology, GO_0051790)
protein localization to nuclear pore: OSBPL8, SUMO1
  A process in which a protein is transported to, or maintained in, a nuclear pore. (Gene Ontology, GO_0090204)
negative regulation of triglyceride metabolic process: APOC3, FBXW7, GPLD1, PIK3CG, PLIN5
  Any process that decreases the frequency, rate or extent of the chemical reactions and pathways involving triglyceride, any triester of glycerol. (Gene Ontology, GO_0090209)
negative regulation of cholesterol efflux: EGF, PLA2G10, SHH, SREBF2
  Any process that decreases the frequency, rate or extent of cholesterol efflux. Cholesterol efflux is the directed movement of cholesterol, cholest-5-en-3-beta-ol, out of a cell or organelle. (Gene Ontology, GO_0090370)
medium-chain fatty acid metabolic process: ACADM, ACOT7, CROT, OXSM
  The chemical reactions and pathways involving medium-chain fatty acids, any fatty acid with a chain length of between C6 and C12. (Gene Ontology, GO_0051791)
polyadenylation-dependent mrna catabolic process: PNPT1
  The chemical reactions and pathways resulting in the breakdown of a messenger RNA (mRNA) molecule, initiated by the enzymatic addition of a sequence of adenylyl residues (polyadenylation) at the 3' end the target mRNA. (Gene Ontology, GO_0071047)
sperm chromatin condensation: H1-7, SRPK1, SYCP1, TSSK6
  The progressive compaction of the spermatid chromatin so that it reaches a level of condensation that is not compatible with nuclear activities such as transcription or DNA replication. (Gene Ontology, GO_0035092)
regulation of ribonuclease activity: NPM1, OAS3, TMBIM6
  Any process that modulates the rate, frequency, or extent of ribonuclease activity, catalysis of the hydrolysis of phosphodiester bonds in chains of RNA. (Gene Ontology, GO_0060700)
cell-cell adhesion involved in gastrulation: RIC8A
  The attachment of one cell to another cell affecting gastrulation. (Gene Ontology, GO_0070586)
glial cell apoptotic process: BID, CASP3, CASP9, RB1, TNFRSF21, TP53
  Any apoptotic process in a glial cell, a non-neuronal cell of the nervous system. (Gene Ontology, GO_0034349)
carbon dioxide transport: AQP1, AQP4, AQP5, RHAG
  The directed movement of carbon dioxide (CO2) into, out of or within a cell, or between cells, by means of some agent such as a transporter or pore. (Gene Ontology, GO_0015670)
tyrosine transport: OCA2
  The directed movement of tyrosine, 2-amino-3-(4-hydroxyphenyl)propanoic acid, into, out of or within a cell, or between cells, by means of some agent such as a transporter or pore. (Gene Ontology, GO_0015828)
metanephric mesenchymal cell migration: PDGFRB
  The orderly movement of undifferentiated metanephric mesenchymal cells (precursors to metanephric mesangial cells) from the mesenchyme into the cleft of the developing glomerulus, during development of the metanephros. (Gene Ontology, GO_0035789)
negative regulation of protein folding: BAG5, PDCD5, PDCL, ST13
  Any process that stops, prevents or reduces the frequency, rate or extent of protein folding. (Gene Ontology, GO_1903333)
endoplasmic reticulum membrane organization: STX18, TRDN
  A process that is carried out at the cellular level which results in the assembly, arrangement of constituent parts, or disassembly of an endoplasmic reticulum membrane. (Gene Ontology, GO_0090158)
negative regulation of alkaline phosphatase activity: HPN, SEMA4D, TGFB2, TNF
  Any process that decreases the frequency, rate or extent of alkaline phosphatase activity, the catalysis of the reaction: an orthophosphoric monoester + H2O = an alcohol + phosphate, with an alkaline pH optimum. (Gene Ontology, GO_0010693)
protein secretion by platelet: DMTN, PLEK
  The regulated release of proteins by a platelet or group of platelets. (Gene Ontology, GO_0070560)
